# immunoglobulin transcytosis in epithelial cells

Organism: Mus musculus
Source: Gene Ontology annotations
Aspect: biological process
Evidence codes: IDA direct assay

The process of transporting immunoglobulin, via transcytosis, from one side of an epithelial cell to the other.

Genes annotated directly (2):
- Fcmr (Fc fragment of IgM receptor): involved in, IDA PMID:34788614
- Cd300lg (CD300 molecule like family member G): acts upstream of or within, IDA PMID:16876123

Further genes annotated to more specific terms (2):
- Pigr (polymeric immunoglobulin receptor)
- Rab17 (RAB17, member RAS oncogene family)

Identifier: GO:0002414
Parent terms: is a transcytosis
Child terms with annotated genes: immunoglobulin transcytosis in epithelial cells mediated by polymeric immunoglobulin receptor (2)
